Organism: Mus musculus
Source: CellMarker 2.0
Tissue: Primitive endoderm
Condition: normal

Marker genes (2):
- Gata6 (GATA binding protein 6): experiment (PMID 35264162)
- Sox17 (SRY (sex determining region Y)-box 17): experiment (PMID 35264162)

Cell type: Primitive endoderm cell, Primitive endoderm
Cell Ontology: CL:0000223
Papers: BET proteins are essential for the specification and maintenance of the epiblast lineage in mouse preimplantation embryos. BMC biology 2022 (PMID 35264162)
